# Charcot-Marie-Tooth disease axonal type 2O

Organism: Caenorhabditis elegans
Source: Alliance of Genome Resources disease annotations
Evidence codes: IEA electronic annotation

A Charcot-Marie-Tooth disease type 2 that has material basis in heterozygous mutation in the DYNC1H1 gene on chromosome 14q32.

Associated genes (1):
- dhc-1 (Dynein heavy chain, cytoplasmic): implicated via orthology, IEA based on DYN1 (Sce), DYNC1H1 (Hsa), Dync1h1 (Mmu)

Identifier: DOID:0110175
Synonyms: autosomal dominant Charcot-Marie-Tooth disease type 2O; Charcot-Marie-Tooth disease, axonal, autosomal dominant, type 2O; Charcot-Marie-Tooth neuropathy, axonal, type 2O; CMT2O
Parent terms: is a Charcot-Marie-Tooth disease type 2; is a autosomal dominant disease
